non-syndromic X-linked intellectual disability
Xenopus tropicalis, Alliance of Genome Resources disease annotations

A non-syndromic intellectual disability characterized by a X-linked inheritance pattern.

Identifier: DOID:0050776
Synonyms: X-linked non-specific mental retardation
Parent terms: is a non-syndromic intellectual disability; is a X-Linked Intellectual Developmental Disorders
Child terms with annotated genes: non-syndromic X-linked intellectual developmental disorder 111 (1); non-syndromic X-linked intellectual disability 106 (1); non-syndromic X-linked intellectual disability 104 (1); non-syndromic X-linked intellectual disability 19 (1); non-syndromic X-linked intellectual disability 103 (1); non-syndromic X-linked intellectual disability ARX-related (1); non-syndromic X-linked intellectual disability 21 (1); non-syndromic X-linked intellectual disability 58 (1); non-syndromic X-linked intellectual disability 99 (1); non-syndromic X-linked intellectual disability 50 (2); non-syndromic X-linked intellectual disability 96 (1); non-syndromic X-linked intellectual disability 105 (1); non-syndromic X-linked intellectual disability 1 (3); non-syndromic X-linked intellectual disability 100 (2); non-syndromic X-linked intellectual disability 90 (1); non-syndromic X-linked intellectual disability 93 (1); non-syndromic X-linked intellectual disability 97 (1); non-syndromic X-linked intellectual disability 101 (1); non-syndromic X-linked intellectual disability 63 (2); non-syndromic X-linked intellectual disability 30 (1); non-syndromic X-linked intellectual disability 107 (1); non-syndromic X-linked intellectual disability 41 (1); non-syndromic X-linked intellectual disability 72 (1)
Evidence codes: IEA electronic annotation

Associated genes (14):
- acsl3 (acyl-CoA synthetase long chain family member 3): implicated via orthology, IEA based on Acsl (Dme)
- acsl4 (acyl-CoA synthetase long-chain family member 4): implicated via orthology, IEA based on Acsl (Dme)
- alx1 (ALX homeobox 1): implicated via orthology, IEA based on alr-1 (Cel)
- alx4 (ALX homeobox 4): implicated via orthology, IEA based on alr-1 (Cel)
- cstf2 (cleavage stimulation factor, 3' pre-RNA, subunit 2): implicated via orthology, IEA based on CSTF2 (Hsa)
- dlg3 (discs, large homolog 3): implicated via orthology, IEA based on Dlg3 (Mmu)
- fgd1 (FYVE, RhoGEF and PH domain containing 1): implicated via orthology, IEA based on FGD1 (Hsa)
- fgf13 (fibroblast growth factor 13): implicated via orthology, IEA based on FGF13 (Hsa)
- gdi1 (GDP dissociation inhibitor 1): implicated via orthology, IEA based on GDI1 (Hsa), Gdi1 (Mmu)
- iqsec2 (IQ motif and Sec7 domain 2): implicated via orthology, IEA based on Iqsec2 (Mmu)
- LOC100492758 (thyroid adenoma-associated protein homolog): implicated via orthology, IEA based on TRM732 (Sce)
- srpk3 (SRSF protein kinase 3): implicated via orthology, IEA based on SRPK3 (Hsa)
- thada (THADA, armadillo repeat containing): implicated via orthology, IEA based on TRM732 (Sce)
- zmym3 (zinc finger MYM-type containing 3): implicated via orthology, IEA based on ZMYM3 (Hsa)

Further genes annotated to more specific terms (21):
arx brwd3 frmpd4 huwe1 il1rapl1 kif4a klhl15 LOC100494653 mid2 ogt pak3 rab39b rps6ka3 slitrk2 steep1 syn1 syp tspan7 usp22 usp9x znf711
